GO term: cytoplasmic translational elongation
Species: Rattus norvegicus
Database: Gene Ontology annotations
Description: The successive addition of amino acid residues to a nascent polypeptide chain during protein biosynthesis in the cytoplasm.
Identifier: GO:0002182
Parent terms: is a translational elongation; part of cytoplasmic translation
Child terms with annotated genes: rescue of stalled cytosolic ribosome (36); CAT tailing (2)
Aspect: biological process
Evidence codes: IEA electronic annotation

Genes annotated directly: involved in, IEA (4):
ENSRNOG00000066539, Rplp2, Rplp2l2, Rplp2l3

Further genes annotated to more specific terms (36):
AABR07064719.2 Abce1 Ankzf1 Ascc2 Ascc3 Cdk5rap3 Ddrgk1 Eif4e2 Elac1 Gcn1 Gigyf2 Gtpbp2 Hbs1l Klhdc10 Ltn1 Mrpl58 Mtres1 Mtrfr Nemf Pelo Ptrh1 Rack1 Rchy1 Rnf14 Rnf25
Saysd1 Skic2 Skic3 Skic8 Tcf25 Trip4 Trnt1 Ufl1 Ufsp2 Usp10 Zfp598
